ZNF462 (zinc finger protein 462)
Homo sapiens, ChEA3 tissue library, innate immunity

Content: genes co-expressed with the factor in samples of this tissue

Co-expressed genes (300):
DPP6, RNF152, ANKS1B, SRGAP1, ZNF397, OSBPL6, ARHGEF26, PLAG1, NEUROD1, NHSL1, SIX3, COL8A1, INPP5F, CPEB1, ANK3, BMPR1B, NAALADL2, PRRT2, SPATA17, AC004386.4, RP11-324H7.1, ARID5B, RIC8B, DCD, FGF8,
SHISA2, EEF1A1P31, MAB21L3, SCYL3, PLD5, CEP41, RIMS2, RNF215, RP11-24B13.2, AC006509.7, EYA1, NMD3, SHH, TBC1D8B, ZBTB25, EFNA5, KAT7, RP11-354K4.1, RPS3AP46, CDH19, GABBR2, CNDP1, FGF12, SLC13A5, OR9Q1,
ASB3, RP11-229P13.2, CTD-2062F14.2, SYT14, SLC24A2, FAM107A, RP5-928E24.4, PDZD8, SKINT1L, HEPACAM, LIX1, GEMIN6, ZC3H8, EXPH5, RP11-38O23.4, CLDN11, ERBB3, SLC35A3, MARCKSL1P2, SLC4A1, DNAL1, PRKAR2A, ZNF546, MGA, SLC60A2P1,
AC008565.1, UBXN6, CHST6, TTC19, SPP2, RP11-93O17.2, ZNF688, PCDHA5, ACVR2B, FBXL17, TMTC3, SLC3A1, ZNF280B, GOLGA6L2, PGM5P2, CRPPA, SHOX, ZBTB8B, CCNI2, CHST12, FANCD2, CDIN1, Z97634.3, GJD2, LETM1,
RP11-484L7.1, KCNJ6, TTLL5, ZNF285, RBM22P2, PTPN14, PKP2, SAG, COMP, DNASE1, HNRNPA1P54, WDR43, GSDMB, RPS6KA5, FRK, RP11-628J14.1, REXO1L1P, RILPL1, MIX23, RP11-350O14.18, SRRM4, ZBTB8A, CCBE1, CIBAR1P2, RAPGEF4,
KB-1980E6.2, RUFY2, HAS2, KLHL30, MCF2L2, RP5-994D16.11, LLNLF-187D8.1, SULT1B1, CFAP54, MARVELD3, PDE10A, SPINK9, KPNA5, RNFT2, BTBD9, RP11-325O24.5, NAV3, KSR2, NRN1, AFG2A, RIT1, RP11-503N18.5, AC073065.3, PCSK5, H4C15,
RAD54L2, FANK1, HERC4, NEK5, TRMT9B, CNOT7, ETFBKMT, RP11-290O12.1, GSTO2, DIP2C-AS1, PLA2R1, GNAI3, FSIP2, HOXB13, TMEM45A, PCDHB1, GRAMD4P3, GOLGA6L6, MS4A2, TRIML2, ZNF527, ZDHHC15, RPSAP48, SLX4IP, SCN2B,
CYP3A5, ZNF835, TMEM212, MTND1P23, SMAD9, GDPGP1, NCAM1, RP11-358L22.2, HLA-V, SLC4A5, ADAMTSL3, PPM1K, PPIAL4G, ANXA8L1, PGBD4, ATAD3C, GOLGA6L22, MC2R, GUSBP3, INTU, MARVELD2, CACNA1A, CMB9-22P13.1, MECOM, MGAT4C,
RIC3, LIPH, ATP10B, RP11-814E24.1, DEPDC4, AC156455.2, IGSF9, CDC27P1, MYLK3, NPFFR1, PIGR, ZSCAN30, ODF2L, H2BC26, POTEC, ADAM32, SCRG1, LHX9, ZNF268, COG8, AC009060.1, CA5A, GPLD1, RP11-578F21.4, MINAR2,
ZNF26, PTGR3, U2AF1L4, CDHR3, ARHGEF10, SPIRE2, AC008914.1, CTD-2521M24.4, AC109486.1, FGF13, NOPCHAP1, TMEM144, RP11-629F19.1, WDR31, SENP5, MROH7, SLC30A7, ORC4, RASEF, ABCC9, ZNF891, ZNF829, IRAK1BP1, SLC9A4, GCNT3,
DNMT3A, ZNF70, PLEKHH2, KCNE4, HERC2P5, CNKSR3, TOGARAM2, HERC2P8, METTL21A, TCF21, COL28A1, MIPOL1, CYP2C9, UBE2D4, KCNH5, METTL2A, TTPAL, LRRC74BNL, RP1-321E8.5, TRIM59, RP11-113I24.1, CFAP74, SLC35G5, FAM228B, MRPS23,
KDELR1, WDPCP, MSI1, CLSPN, ASTN2, EFHC1, VWDE, MANSC1, CYP46A1, RP11-111M22.2, FLRT2, TMPRSS4, YIPF4, PLEKHA6, CCDC122, FAM124A, FAM227A, FAM241A, ZNHIT1, GRM2, RP11-439M15.1, DPPA4, SMAD2, TMEM182, RPGRIP1L
